# extrinsic apoptotic signaling pathway

Organism: Rattus norvegicus
Source: Gene Ontology annotations
Aspect: biological process
Evidence codes: IBA biological aspect of ancestor; IDA direct assay; IEA electronic annotation; IMP mutant phenotype; ISO sequence orthology; ISS sequence or structural similarity

The series of molecular signals in which a signal is conveyed from the cell surface to trigger the apoptotic death of a cell. The pathway starts with either a ligand binding to a cell surface receptor, or a ligand being withdrawn from a cell surface receptor (e.g. in the case of signaling by dependence receptors), and ends when the execution phase of apoptosis is triggered.

Genes annotated directly (15):
- Mapk9 (mitogen-activated protein kinase 9): involved in, IMP PMID:14522843
- Smad3 (SMAD family member 3): involved in, IMP PMID:11839804; IEA; ISO
- Bag3 (BAG cochaperone 3): involved in, IEA
- Tgfb1 (transforming growth factor, beta 1): involved in, ISS; ISO
- Mllt11 (MLLT11, transcription factor 7 cofactor): involved in, ISS; IEA
- Tnfrsf1b (TNF receptor superfamily member 1B): acts upstream of or within, ISO | involved in, IBA
- Tradd (TNFRSF1A-associated via death domain): acts upstream of or within, ISO | involved in, IBA; ISO
- Fadd (Fas associated via death domain): acts upstream of or within, ISO | involved in, IBA; IEA; ISO
- Bad (BCL2-associated agonist of cell death): involved in, IBA; ISO
- Siva1 (SIVA1, apoptosis-inducing factor): involved in, IBA; IEA; ISO
- Tnf (tumor necrosis factor): acts upstream of or within, ISO | involved in, IEA; ISO
- P2rx7 (purinergic receptor P2X 7): acts upstream of or within, ISO | involved in, IDA PMID:12857854; IDA PMID:8614837; IEA
- G0s2 (G0/G1switch 2): involved in, ISS; IBA; ISO
- Casp8 (caspase 8): acts upstream of or within, ISO | involved in, ISS; IEA; ISO
- Fas (Fas cell surface death receptor): acts upstream of or within, ISO | involved in, IMP PMID:15519734; IEA; ISO

Genes annotated directly: involved in, ISO (13):
- Acvr1b (activin A receptor type 1B)
- Bax (BCL2 associated X, apoptosis regulator)
- Cd27 (CD27 molecule)
- Gsk3a (glycogen synthase kinase 3 alpha)
- Gsk3b (glycogen synthase kinase 3 beta)
- Hipk1 (homeodomain interacting protein kinase 1)
- Ifi27 (interferon, alpha-inducible protein 27)
- Ifng (interferon gamma)
- Il12a (interleukin 12A)
- Ngfr (nerve growth factor receptor)
- Pdpk1 (3-phosphoinositide dependent protein kinase-1)
- Tgfb2 (transforming growth factor, beta 2)
- Tnfrsf10b (TNF receptor superfamily member 10b)

Genes annotated directly: acts upstream of or within, ISO (14):
- Parp2 (poly (ADP-ribose) polymerase 2)
- Sgpp1 (sphingosine-1-phosphate phosphatase 1)
- Bid (BH3 interacting domain death agonist)
- Zfp110 (zinc finger protein 110)
- Pml (PML nuclear body scaffold)
- Tnfrsf12a (TNF receptor superfamily member 12A)
- Wwox (WW domain-containing oxidoreductase)
- Ndufa13 (NADH:ubiquinone oxidoreductase subunit A13)
- Pidd1 (p53-induced death domain protein 1)
- Krt18 (keratin 18)
- Tnfsf12 (TNF superfamily member 12)
- Il33 (interleukin 33)
- Jak2 (Janus kinase 2)
- Krt8 (keratin 8)

Genes annotated directly: involved in, IEA; ISO (6):
Cd70, Rnf41, Ripk1, Faslg, Smad4, Inhba

Further genes annotated to more specific terms (53):
Moap1 Lcn2 Dab2ip Prnp Dapk1 Bcl2 Fgfr3 Dele1 Dedd2 Ngf Bak1 Il1b Fgfr2 Il2 Spi1 Bok Nfkbiz Daxx Mknk1 Ddx3x Il3 Casp2 Igf1 Il4 Pik3r1
Ddx47 Cflar Bcl2a1 Casp8ap2 Fgf10 Itm2b Bex3 Bcl2l1 Mknk2 Bloc1s2 Dedd Bcl2l2 Rock2 Zdhhc3 Itgav Kitlg Tnfsf10 Nf1 Gabarap Foxo3 Mcl1 Il18 Bcl2l10 Raf1 Il1a
Eya2 Bcl2l11 Erbb3

Identifier: GO:0097191
Synonyms: extrinsic apoptotic pathway; extrinsic apoptotic signalling pathway
Parent terms: is a cell surface receptor signaling pathway; is a apoptotic signaling pathway
Child terms with annotated genes: extrinsic apoptotic signaling pathway via death domain receptors (35); death-inducing signaling complex assembly (2); extrinsic apoptotic signaling pathway in absence of ligand (34); fibroblast growth factor receptor apoptotic signaling pathway (3); B cell receptor apoptotic signaling pathway (2)
